Organism: Homo sapiens
Source: Harmonizome dataset HMDB Metabolites of Enzymes
Set type: metabolite
Association: protein-metabolite associations by manual literature curation
Measurement: association by literature curation

Genes (34):
- APOA4 (apolipoprotein A4)
- SLC27A1 (solute carrier family 27 member 1)
- MTTP (microsomal triglyceride transfer protein)
- P4HB (prolyl 4-hydroxylase subunit beta)
- LIPC (lipase C, hepatic type)
- CPT1A (carnitine palmitoyltransferase 1A)
- APOB (apolipoprotein B)
- CPT1B (carnitine palmitoyltransferase 1B)
- MOGAT2 (monoacylglycerol O-acyltransferase 2)
- CEL (carboxyl ester lipase)
- LIPF (lipase F, gastric type)
- PLB1 (phospholipase B1)
- MGLL (monoglyceride lipase)
- CETP (cholesteryl ester transfer protein)
- PNLIPRP1 (pancreatic lipase related protein 1)
- CPT2 (carnitine palmitoyltransferase 2)
- DGAT1 (diacylglycerol O-acyltransferase 1)
- MOGAT3 (monoacylglycerol O-acyltransferase 3)
- LIPA (lipase A, lysosomal acid type)
- PNLIPRP2 (pancreatic lipase related protein 2 (gene/pseudogene))
- DGAT2 (diacylglycerol O-acyltransferase 2)
- APOC3 (apolipoprotein C3)
- APOA5 (apolipoprotein A5)
- LIPE (lipase E, hormone sensitive type)
- LIPG (lipase G, endothelial type)
- APOE (apolipoprotein E)
- PNLIP (pancreatic lipase)
- APOA1 (apolipoprotein A1)
- MOGAT1 (monoacylglycerol O-acyltransferase 1)
- LPL (lipoprotein lipase)
- CD36 (CD36 molecule (CD36 blood group))
- PNPLA3 (patatin like domain 3, 1-acylglycerol-3-phosphate O-acyltransferase)
- PNPLA4 (patatin like domain 4, phospholipase and triacylglycerol lipase)
- CES1 (carboxylesterase 1)

Gene list: TG(20:2n6/16:0/20:4(8Z,11Z,14Z,17Z))
Link: http://www.hmdb.ca/metabolites/HMDB53298
